Gene list: METYROSINE
Species: Homo sapiens
Database: Harmonizome dataset DGIdb Drug Targets 2026
Link: https://dgidb.org/results?searchType=drug&searchTerms=METYROSINE
Set type: drug
Association: protein-drug associations by data aggregation and curation
Measurement: association by data aggregation

Genes (12):
- UCP1 (uncoupling protein 1)
- TH (tyrosine hydroxylase)
- IFNA1 (interferon alpha 1)
- IL2 (interleukin 2)
- SLC6A3 (solute carrier family 6 member 3)
- BDNF (brain derived neurotrophic factor)
- RECQL (RecQ like helicase)
- CYP2C9 (cytochrome P450 family 2 subfamily C member 9)
- CYP2C19 (cytochrome P450 family 2 subfamily C member 19)
- CYP1A2 (cytochrome P450 family 1 subfamily A member 2)
- CYP2D6 (cytochrome P450 family 2 subfamily D member 6 (gene/pseudogene))
- CYP3A4 (cytochrome P450 family 3 subfamily A member 4)
